# GERMINAL CENTER BCELL DLBCL

Organism: Homo sapiens
Source: SignatureDB (Staudt laboratory)

Genes (56):
- BCL6
- BCL7A
- MILR1
- HMCES
- NUGGC
- CCNG2
- CUX1
- TXLNGY
- DNAJC10
- DTX1
- ELOVL5
- EEIG1
- PCED1B
- LINC00487
- GCSAM
- HDAC7
- KATNAL1
- KLHL5
- KLHL6
- BORCS8-MEF2B
- IRAG2
- MAN2C1
- MAP4K2
- MAPK10
- MAST2
- MFHAS1
- MME
- MYBL1
- OGG1
- OSBPL3
- PAG1
- PCDHGC3
- PIK3CG
- PRPSAP2
- PTK2
- RAPGEF5
- RGS13
- SAMD12
- SCAF4
- SEL1L3
- SERPINA9
- SH3PXD2A
- SLC1A1
- SMARCB1
- SORL1
- SPRED2
- STAP1
- STK17A
- SYNE2
- SYVN1
- TMED8
- TMEM11
- TOX
- VPREB3
- ZCCHC7
- ZNF608
